# Wide cranial sutures

Organism: Homo sapiens
Source: Human Phenotype Ontology gene annotations

An abnormally increased width of the cranial sutures for age-related norms (generally resulting from delayed closure).

Genes with this phenotype in their diseases (15):
- AGO2 (argonaute RISC catalytic component 2): Lessel-Kreienkamp syndrome (OMIM:619149, 1/21)
- ALDH18A1 (aldehyde dehydrogenase 18 family member A1): ALDH18A1-related de Barsy syndrome (OMIM:219150)
- BANF1 (barrier to autointegration nuclear assembly factor 1): Nestor-Guillermo progeria syndrome (OMIM:614008, 1/2)
- CRTAP (cartilage associated protein): osteogenesis imperfecta type 7 (OMIM:610682)
- CYP27B1 (cytochrome P450 family 27 subfamily B member 1): Hypocalcemic vitamin D-dependent rickets (ORPHA:289157, very frequent)
- CYP2R1 (cytochrome P450 family 2 subfamily R member 1): Hypocalcemic vitamin D-dependent rickets (ORPHA:289157, very frequent)
- DCHS1 (dachsous cadherin-related 1): van Maldergem syndrome 1 (OMIM:601390)
- FAT4 (FAT atypical cadherin 4): van Maldergem syndrome 2 (OMIM:615546)
- FIG4 (FIG4 phosphoinositide 5-phosphatase): Yunis-Varon syndrome (OMIM:216340, 1/2); Yunis-Varon syndrome (ORPHA:3472, frequent)
- GJA1 (gap junction protein alpha 1): oculodentodigital dysplasia, autosomal recessive (OMIM:257850, 1/2)
- MMP2 (matrix metallopeptidase 2): multicentric osteolysis, nodulosis, and arthropathy (OMIM:259600, 2/5)
- PTH1R (parathyroid hormone 1 receptor): Metaphyseal chondrodysplasia, Jansen type (ORPHA:33067, occasional)
- SEC24D (SEC24 homolog D, COPII component): Cole-Carpenter syndrome 2 (OMIM:616294, 4/4)
- TRPV6 (transient receptor potential cation channel subfamily V member 6): hyperparathyroidism, transient neonatal (OMIM:618188, 1/6)
- VAC14 (VAC14 component of PIKFYVE complex): Yunis-Varon syndrome (ORPHA:3472, frequent)

Further genes annotated to more specific terms (15):
ACE AGT AGTR1 ALPL LMNA MED12 MSX2 PEX1 POLR3A RBM10 REN SETBP1 SLC34A3 VDR ZMPSTE24

Identifier: HP:0010537
Synonyms: Broad cranial sutures; Diastasis of cranial sutures; Large cranial suture; open cranial sutures; Persistent open cranial sutures; Sutural diastasis
Parent terms: is a Abnormality of cranial sutures
Child terms with annotated genes: Widely patent fontanelles and sutures (17)
